negative regulation of protein kinase B signaling (GO:0051898)
Mus musculus, miEAA, GO Annotations mature

microRNAs (4):
- mmu-miR-34a-5p
- mmu-miR-34b-5p
- mmu-miR-34c-5p
- mmu-miR-375-3p
